Compound: WAY-381781
Species: Homo sapiens
Database: Probes & Drugs

Targets (7):
- ALDH1A1 (aldehyde dehydrogenase 1 family member A1): biochemical pActivity 4.4
- KDM4E (lysine demethylase 4E): biochemical pActivity 4.45
- MAPT (microtubule associated protein tau): biochemical pActivity 4.45
- NPC1 (NPC intracellular cholesterol transporter 1): biochemical pActivity 5.5
- POLB (DNA polymerase beta): biochemical pActivity 4.4
- RAB9A (RAB9A, member RAS oncogene family): biochemical pActivity 5.2
- SMN1 (survival of motor neuron 1, telomeric): biochemical pActivity 4.95
